Tremor
Homo sapiens, DisGeNET, all sources

UMLS: C0040822
Class: Sign or Symptom

Score 0.3 or more (12):
SCN8A, ZNF142, ACHE, ADORA2A, ADRB2, ATP7A, CHRM4, CYP2D6, HTR1A, TRH, ABHD12, HCN1

Score 0.1 to 0.3 (348):
ASPA, ATP2B3, ATRN, LRRK2, SLC6A3, EEF1A2, CP, TOR1A, MAPT, MYBPC1, STXBP1, SGCE, SAMD12, AR, CACNA1S, GABRA1, GBA1, GCH1, KCNA2, MECP2, PLP1, PRNP, SLC2A1, SNCA, SOX10,
TACR3, TAF1, CNTN2, TH, PLA2G6, CUL4B, ATP13A2, PANK2, AARS1, ADAR, ADH1C, ADRA2B, ARL3, ASAH1, ATM, ATP1A3, ATP6V1A, ATP7B, CA8, CACNA1A, CACNA1B, CD28, LYST, ERCC8, CLCN7,
CLTC, CRAT, CTH, CTLA4, CYP27A1, DAB1, DCC, DCTN1, DDOST, TIMM8A, DLST, DNM1, DUSP6, ELN, ERCC6, FGF8, FGF12, FGFR1, FH, FMR1, FTL, GABRA3, GABRB2, GABRD, GABRG2,
GALT, GJB1, GLUD2, GNAO1, GNAQ, GRIN2D, GRM1, GTF2I, HTT, HNF4A, HPCA, ANOS1, KCNA1, KCNB1, KCNC1, LIMK1, LMNB1, LRP2, MAX, MDH2, MEN1, MME, MPZ, MT-CO1, MT-CO2,
MT-CO3, MT-ND1, MT-ND4, MT-ND5, MT-ND6, MT-TF, MT-TH, MT-TL1, MT-TQ, MT-TS1, MT-TS2, MT-TW, MYO5A, NEU1, NEUROD2, NONO, PNP, NPHP1, NTRK2, NR4A2, OPA1, PRDX1, PAH, PRKN, PCBD1,
PDE6D, PDGFB, PDGFRB, PGK1, PODXL, PPP3CA, PRKCG, PRPS1, PTS, PEX2, ALDH18A1, QDPR, RET, RFC2, RORA, ATXN2, ATXN7, ATXN8OS, SCN1A, SCN1B, SCN2A, SCN3A, SCN9A, SDHA, SDHB,
SDHC, SDHD, SLC1A2, SLC18A2, SLC20A2, SPR, CDKL5, VAMP1, TAT, TBP, HNF1A, TNFRSF1B, TNNT1, TPI1, TRIO, TTPA, TTR, UCHL1, VCP, VHL, CLIP2, WFS1, YY1, YWHAG, HMGA2,
AP3B2, SLC25A11, OFD1, CASK, TNFSF11, CDK13, CTSF, GPAA1, PEX11B, DPM1, HESX1, FGF17, SYNGAP1, SYNJ1, ST3GAL5, SQSTM1, BAZ1B, PIGQ, AIFM1, HS6ST1, ITM2B, MYOT, POLR1C, GTF2IRD1, GOSR2,
SNCAIP, CEP104, FRMPD4, KIAA0586, DNAJC6, KIAA0753, TSFM, LRPPRC, SLC25A13, TCIRG1, WARS2, MICU1, SEMA3A, TUBB4A, PIBF1, DEAF1, RNASEH2A, PDE10A, ADAMTS13, WDR45, TREX1, PNKP, PARK7, CNKSR2, TRAK1,
SETX, KIF1B, PMPCA, VPS13A, KATNIP, MCF2L, RPGRIP1L, SZT2, SLC39A14, PIGN, LEMD3, AMACR, FLRT3, FBXO7, SAMHD1, PARS2, MMACHC, NECAP1, NSMF, TCTN3, BSCL2, TBL2, CYFIP2, B9D1, COQ2,
HTRA2, ANKRD11, SNX10, RLIM, PIGP, TMEM216, ACTL6B, WWOX, ADA2, UGT1A1, GTPBP2, IL17RD, AHI1, VPS13C, APTX, TTC19, MKS1, ADPRS, SDHAF2, TMEM70, MSTO1, DARS2, VPS13D, CWF19L1, SLC30A10,
SLC39A4, CHD7, TMEM127, WDR11, INPP5E, COQ8A, THOC2, SCYL1, TBC1D24, AARS2, PCDH19, CC2D2A, CEP126, ELOVL5, PROK2, TRAPPC11, CDH23, IFIH1, ARV1, PINK1, TMEM237, CPLANE1, COA7, SLC52A2, TCTN1,
RNASEH2B, SLC25A22, MYH14, CSPP1, TCTN2, UBA5, DHDDS, CTC1, OPA3, ARMC9, LNPK, TRIM8, SPRY4, C19orf12, ADGRV1, RNASEH2C, KISS1R, GPT2, SLC25A46, TMEM67, CEP41, STX1B, SLC52A3, NUS1, SFXN4,
TRAPPC6B, WDR81, NAXE, PROKR2, UROC1, PRICKLE1, BEAN1, SIK1, CEP120, MMAA, ARX, ARL13B, C9orf72, HYLS1, SLC13A5, CCDC141, FAM149B1, TMEM240, KIF7, FEZF1, ATXN8, SNORD118, KCNJ18

Score below 0.1, mostly text-mined (168):
VIM, DRD3, MTR, PPP2R2B, SGCA, CDKN2B, CRH, GFAP, IREB2, ITPR1, PAFAH1B1, ABCB1, POLG, PRL, SOD1, TPO, FIG4, MRPL28, SUB1, CABIN1, GPR162, NXT1, NUFIP2, H3P9, ABCA1,
ADH1B, ADORA1, AGTR2, ALB, AOX1, APOE, KLK3, BMAL1, ASS1, BCHE, HCN2, BRCA2, CAT, CAV3, CD36, CD40LG, CSF2, CTNND2, CYP2C19, CYP19A1, ACE, DECR1, EGR2, EPO, ERBB2,
FANCD2, FAT1, FDPS, FGF14, FLNA, FPR2, FSHMD1A, FUS, GABBR1, GAD1, GAK, GCG, GCLM, GLP1R, GLUL, GNAL, HNMT, ICAM1, IFNA2, IFNG, IGFALS, IK, IL3, IL6, CXCL8,
IL10, KCNN2, LAMP2, MB, MCL1, NR3C2, NEUROD1, CCN3, PLA2G1B, PLAG1, PLXNA1, MAP2K5, PROS1, PSEN1, PTHLH, RASA1, RENBP, TRIM27, RPL10, RRAS, SI, SMS, SPAST, SREBF1, STAR,
SURF1, TNF, TPH1, TPT1, YWHAE, YWHAZ, DYRK3, CDK5R1, MGAM, ZFYVE9, GGPS1, ATG5, TBX4, NPEPPS, RGS6, RAPGEF2, TUBB4B, ATG7, FARS2, PTGES3, TMED10, SDS, CIT, TREH, SEPHS1,
NFASC, TBC1D9, TARDBP, SF3B1, PDSS1, PRDX5, DCAF13, PNKD, PSAT1, NMD3, HAO2, GPR88, HAO1, TMEM106B, TET2, VPS35, GABRQ, SAR1A, PDXP, GJC2, SPTBN4, HEATR6, ANO3, GNPNAT1, EHMT1,
CCDC62, LINGO1, TGS1, PRRT2, SDSL, NMS, PLB1, GSX2, ASXL1, LDHD, SRRM3, TMED10P1, FMN1, SLC6A17, SKOR1, ZGLP1, FAME3, H3P17
